Lactotroph cell, Brain
Homo sapiens, CellMarker 2.0

Papers: Single-cell transcriptome and genome analyses of pituitary neuroendocrine tumors. Neuro-oncology 2021 (PMID 33908609)
Tissue: Brain
Condition: normal

Marker genes (4):
- DRD2 (dopamine receptor D2): reported as D2R; experiment (PMID 33908609)
- PRL (prolactin): experiment (PMID 33908609)
- POU1F1 (POU class 1 homeobox 1): experiment (PMID 33908609)
- ESR1 (estrogen receptor 1): experiment (PMID 33908609)
